# caudate nucleus development

Organism: Gallus gallus
Source: Gene Ontology annotations
Aspect: biological process
Evidence codes: IEA electronic annotation

The progression of the caudate nucleus over time from its initial formation until its mature state. The caudate nucleus is the C-shaped structures of the striatum containing input neurons involved with control of voluntary movement in the brain.

Genes annotated directly (1):
- FOXP2 (forkhead box P2): involved in, IEA

Identifier: GO:0021757
Parent terms: is a neural nucleus development; part of striatum development
